GO term: aggrephagy
Species: Bos taurus
Database: Gene Ontology annotations
Description: The selective degradation of protein aggregates by macroautophagy.
Identifier: GO:0035973
Parent terms: is a macroautophagy
Aspect: biological process
Evidence codes: IBA biological aspect of ancestor; IEA electronic annotation

Genes annotated directly (3):
- UBQLN1 (ubiquilin 1): involved in, IEA
- WDFY3 (WD repeat and FYVE domain containing 3): involved in, IBA; IEA
- WDR81 (WD repeat domain 81): involved in, IBA; IEA

Genes annotated directly: involved in, IBA (4):
- ATG4D (autophagy related 4D cysteine peptidase)
- ATG4A (autophagy related 4A cysteine peptidase)
- ATG5 (autophagy related 5)
- ATG4B (autophagy related 4B cysteine peptidase)
